Relations of Homo sapiens COL4A4 in MSigDB transcription factor motif sets, through Pathway Commons

COL4A4 has its expression controlled by CEBPA; CEBPB; GATA1; GATA6; LHX3; MYOD1; MYOG; NF1; PBX1; PITX2; RXRB; TCF3; TFAP4.